Organism: Homo sapiens
Source: miEAA, NPInter mature

microRNAs (11):
- hsa-miR-1224-3p
- hsa-miR-124-3p
- hsa-miR-21-3p
- hsa-miR-3163
- hsa-miR-34a-3p
- hsa-miR-34c-3p
- hsa-miR-374a-3p
- hsa-miR-381-3p
- hsa-miR-449a
- hsa-miR-449b-3p
- hsa-miR-607

microRNA set: GK5
